# cel-miR-255

Organism: Caenorhabditis elegans
Source: TargetScan Worm 6.2
Method: predicted from conserved seed matches in 3' UTRs; 8mer sites are usually the strongest, then 7mer-m8 and 7mer-A1

Predicted targets with a conserved site (181):
C28H8.3, K02G10.5, ZK721.3, pat-12, eea-1, F20D6.5, egl-3, laat-1, ztf-16, bli-4, ZK792.4, Y34B4A.7, ncx-2, Y92H12BM.1, ugt-50, lrp-1, nab-1, twk-17, unc-18, R10E12.2, toh-1, phac-1, pph-1, ZK154.6, egl-44,
sta-2, C09D4.4, F56D2.3, C18B2.3, par-5, T19C3.4, famp-1, nep-26, W05F2.4, prmn-1, olrn-1, tsp-20, nas-7, gex-2, dmd-7, chpf-1, rtkn-1, K05B2.2, ZC449.5, ceh-63, sqv-5, alp-1, mec-1, ehbp-1, C25H3.8,
ZC373.5, egl-15, K07B1.4, T07F12.1, sox-2, mdt-15, hmp-1, C56C10.11, prx-19, protease, F07C6.4, F26F4.5, kdin-1, D2024.5, lin-14, lin-2, siah-1, saeg-1, C07C7.1, W07B8.3, atg-16.1, kcc-2, glutaredoxin, guk-1, fos-1,
F55C10.5, alfa-1, C23H3.9, R07E3.7, abu-6, piki-1, egl-19, dct-6, T23E7.6, dyci-1, osm-11, rga-5, nep-16, dhhc-4, dnj-8, cgt-3, tlk-1, K05F1.6, ptrn-1, tbc-12, let-522, abu-15, ttr-53, myo-6, eps-8,
unc-43, kin-29, tag-97, pat-9, pho-8, T26A5.6, C14H10.3, Neprilysin, C05A9.2, imb-3, trp-2, F30F8.10, mfsc-1, gpa-12, toca-1, chdp-1, fbxo-11.2, dpy-6, F48E8.3, edc-4, dmd-10, tag-273, yap-1, cdt-2, F38B7.3,
ain-1, gly-5, ocrl-1, idpp-1, mlck-1, deb-1, pes-4, nrfl-1, git-1, egl-13, mca-3, lin-59, zipt-2.4, F42H10.3, daf-16, rga-8, cpt-2, unc-83, sid-3, sax-7, chn-1, btbd-10, W04G3.5, unc-1, ZK287.4,
goa-1, snx-14, ceh-22, ensa-1, vha-2, gon-1, rad-23, F25B3.4, nsy-1, ccr-4, F13E9.11, sto-2, svh-2, dnj-11, spv-1, K03B8.6, noah-1, egal-1, egl-10, H01A20.2, tsp-14, T28F4.1, tag-250, rfk-1, rskd-1,
chts-1, rig-3, flp-21, F53B3.5, zer-1, dab-1
